# H/aca small nucleolar ribonucleoprotein complex (H-ACA)

Organism: Drosophila melanogaster
Source: FlyBase gene groups

Members (4):
Gar1 NHP2 Nop10 Nop60B

Identifier: FBgg0001764
Parent terms: subgroup of Small nucleolar ribonucleoprotein complexes (SRNPS)
